# Nr3c1 (nuclear receptor subfamily 3, group C, member 1)

Organism: Mus musculus
Source: TransmiR v3, ChIP-seq

Level 1: binding at a predicted promoter (236):
mmu-let-7k, mmu-mir-101c, mmu-mir-10a, mmu-mir-1187, mmu-mir-1193, mmu-mir-1195, mmu-mir-1199, mmu-mir-12180, mmu-mir-12181, mmu-mir-12182, mmu-mir-12183, mmu-mir-12184, mmu-mir-12185, mmu-mir-12186, mmu-mir-12187, mmu-mir-12188, mmu-mir-12191, mmu-mir-12192, mmu-mir-12193, mmu-mir-12194, mmu-mir-12195, mmu-mir-12196, mmu-mir-12197, mmu-mir-12198, mmu-mir-12201,
mmu-mir-12202, mmu-mir-12203, mmu-mir-12205, mmu-mir-12206, mmu-mir-122b, mmu-mir-1231, mmu-mir-1271, mmu-mir-128-2, mmu-mir-129-2, mmu-mir-130c, mmu-mir-132, mmu-mir-133a-1, mmu-mir-135b, mmu-mir-138-2, mmu-mir-153, mmu-mir-17, mmu-mir-187, mmu-mir-1895, mmu-mir-18a, mmu-mir-1900, mmu-mir-1901, mmu-mir-1905, mmu-mir-192, mmu-mir-1928, mmu-mir-1932,
mmu-mir-194-1, mmu-mir-194-2, mmu-mir-1941, mmu-mir-1945, mmu-mir-1946b, mmu-mir-1953, mmu-mir-195a, mmu-mir-195b, mmu-mir-196a-1, mmu-mir-1970b, mmu-mir-1970c, mmu-mir-19a, mmu-mir-19b-1, mmu-mir-1a-2, mmu-mir-203b, mmu-mir-204, mmu-mir-20a, mmu-mir-211, mmu-mir-212, mmu-mir-215, mmu-mir-216a, mmu-mir-216c, mmu-mir-217, mmu-mir-219a-1, mmu-mir-21c,
mmu-mir-290b, mmu-mir-292b, mmu-mir-299b, mmu-mir-300, mmu-mir-3065, mmu-mir-3067, mmu-mir-3073b, mmu-mir-3074-1, mmu-mir-3074-2, mmu-mir-3079, mmu-mir-3083, mmu-mir-3083b, mmu-mir-3086, mmu-mir-3089, mmu-mir-3099, mmu-mir-342, mmu-mir-344d-1, mmu-mir-344d-2, mmu-mir-344f, mmu-mir-3471-1, mmu-mir-3473c, mmu-mir-34b, mmu-mir-34c, mmu-mir-3547, mmu-mir-365-2,
mmu-mir-376a, mmu-mir-376b, mmu-mir-376c, mmu-mir-378c, mmu-mir-383, mmu-mir-3962, mmu-mir-3964, mmu-mir-3965, mmu-mir-3966, mmu-mir-3968, mmu-mir-3969, mmu-mir-466i, mmu-mir-467h, mmu-mir-483, mmu-mir-484, mmu-mir-486a, mmu-mir-494, mmu-mir-495, mmu-mir-497a, mmu-mir-497b, mmu-mir-5103, mmu-mir-5104b, mmu-mir-5107, mmu-mir-5110, mmu-mir-5112,
mmu-mir-5118, mmu-mir-5119, mmu-mir-5129, mmu-mir-5135, mmu-mir-5136, mmu-mir-543, mmu-mir-5615-1, mmu-mir-5620, mmu-mir-5627, mmu-mir-592, mmu-mir-598, mmu-mir-615, mmu-mir-6236, mmu-mir-6239, mmu-mir-6338, mmu-mir-6339, mmu-mir-6344, mmu-mir-6348, mmu-mir-6349, mmu-mir-6352, mmu-mir-6353, mmu-mir-6358, mmu-mir-6362, mmu-mir-6364, mmu-mir-6366,
mmu-mir-6367, mmu-mir-6369, mmu-mir-6370, mmu-mir-6372, mmu-mir-6376, mmu-mir-6377, mmu-mir-6385, mmu-mir-6386, mmu-mir-6387, mmu-mir-6390, mmu-mir-6394, mmu-mir-6396, mmu-mir-6397, mmu-mir-6401, mmu-mir-6404, mmu-mir-6410, mmu-mir-6414, mmu-mir-6415, mmu-mir-6416, mmu-mir-6417, mmu-mir-6537, mmu-mir-654, mmu-mir-6546, mmu-mir-666, mmu-mir-667,
mmu-mir-670, mmu-mir-674, mmu-mir-676, mmu-mir-679, mmu-mir-684-2, mmu-mir-6906, mmu-mir-6924, mmu-mir-694, mmu-mir-695, mmu-mir-6957, mmu-mir-6969, mmu-mir-6981, mmu-mir-6982, mmu-mir-6995, mmu-mir-7004, mmu-mir-7007, mmu-mir-7011, mmu-mir-7012, mmu-mir-7044, mmu-mir-7047, mmu-mir-7072, mmu-mir-7076, mmu-mir-708, mmu-mir-7088, mmu-mir-711,
mmu-mir-713, mmu-mir-718, mmu-mir-7214, mmu-mir-7220, mmu-mir-7222, mmu-mir-7229, mmu-mir-7239, mmu-mir-7240, mmu-mir-759, mmu-mir-762, mmu-mir-7649, mmu-mir-7653, mmu-mir-7656, mmu-mir-7671, mmu-mir-7681, mmu-mir-7684, mmu-mir-7685, mmu-mir-7688, mmu-mir-7b, mmu-mir-802, mmu-mir-804, mmu-mir-8091, mmu-mir-8096, mmu-mir-8099-1, mmu-mir-8105,
mmu-mir-8109, mmu-mir-8110, mmu-mir-8111, mmu-mir-8119, mmu-mir-8120, mmu-mir-9-2, mmu-mir-9-3, mmu-mir-92a-1, mmu-mir-9718, mmu-mir-9768, mmu-mir-9b-3

Level 2: binding at a promoter supported by high-throughput data (652):
mmu-let-7a-1, mmu-let-7a-2, mmu-let-7b, mmu-let-7c-1, mmu-let-7c-2, mmu-let-7d, mmu-let-7e, mmu-let-7f-1, mmu-let-7f-2, mmu-let-7g, mmu-let-7i, mmu-mir-100, mmu-mir-101a, mmu-mir-101b, mmu-mir-103-1, mmu-mir-103-2, mmu-mir-106b, mmu-mir-107, mmu-mir-10b, mmu-mir-1190, mmu-mir-1191a, mmu-mir-1191b, mmu-mir-1192, mmu-mir-1198, mmu-mir-122,
mmu-mir-1224, mmu-mir-1249, mmu-mir-125a, mmu-mir-125b-1, mmu-mir-125b-2, mmu-mir-126a, mmu-mir-128-1, mmu-mir-129-1, mmu-mir-1291, mmu-mir-1306, mmu-mir-130a, mmu-mir-130b, mmu-mir-139, mmu-mir-140, mmu-mir-143, mmu-mir-145a, mmu-mir-146a, mmu-mir-146b, mmu-mir-147, mmu-mir-148a, mmu-mir-148b, mmu-mir-150, mmu-mir-151, mmu-mir-152, mmu-mir-155,
mmu-mir-15a, mmu-mir-15b, mmu-mir-16-1, mmu-mir-16-2, mmu-mir-1668, mmu-mir-181a-1, mmu-mir-181b-1, mmu-mir-181c, mmu-mir-181d, mmu-mir-182, mmu-mir-183, mmu-mir-1839, mmu-mir-1843a, mmu-mir-1843b, mmu-mir-185, mmu-mir-186, mmu-mir-188, mmu-mir-1892, mmu-mir-1893, mmu-mir-1894, mmu-mir-1896, mmu-mir-1898, mmu-mir-1902, mmu-mir-1903, mmu-mir-1907,
mmu-mir-190a, mmu-mir-191, mmu-mir-1927, mmu-mir-1929, mmu-mir-1930, mmu-mir-1931, mmu-mir-1933, mmu-mir-1934, mmu-mir-1936, mmu-mir-1938, mmu-mir-193a, mmu-mir-193b, mmu-mir-1942, mmu-mir-1943, mmu-mir-1947, mmu-mir-1948, mmu-mir-1949, mmu-mir-1950, mmu-mir-1951, mmu-mir-1954, mmu-mir-1955, mmu-mir-1956, mmu-mir-1957a, mmu-mir-1958, mmu-mir-1960,
mmu-mir-1962, mmu-mir-1964, mmu-mir-1966, mmu-mir-1967, mmu-mir-1968, mmu-mir-1981, mmu-mir-1982, mmu-mir-199a-1, mmu-mir-199a-2, mmu-mir-1b, mmu-mir-200a, mmu-mir-200b, mmu-mir-203, mmu-mir-207, mmu-mir-210, mmu-mir-2137, mmu-mir-2139, mmu-mir-214, mmu-mir-218-1, mmu-mir-218-2, mmu-mir-219b, mmu-mir-219c, mmu-mir-21a, mmu-mir-22, mmu-mir-223,
mmu-mir-23a, mmu-mir-23b, mmu-mir-24-1, mmu-mir-24-2, mmu-mir-25, mmu-mir-26a-1, mmu-mir-26a-2, mmu-mir-26b, mmu-mir-27a, mmu-mir-27b, mmu-mir-2861, mmu-mir-28a, mmu-mir-28c, mmu-mir-297a-2, mmu-mir-297a-3, mmu-mir-297a-4, mmu-mir-297b, mmu-mir-297c, mmu-mir-29a, mmu-mir-29b-1, mmu-mir-29b-2, mmu-mir-29c, mmu-mir-301a, mmu-mir-301b, mmu-mir-3057,
mmu-mir-3058, mmu-mir-3060, mmu-mir-3061, mmu-mir-3062, mmu-mir-3064, mmu-mir-3066, mmu-mir-3068, mmu-mir-3069, mmu-mir-3075, mmu-mir-3076, mmu-mir-3077, mmu-mir-3081, mmu-mir-3082, mmu-mir-3084-1, mmu-mir-3084-2, mmu-mir-3087, mmu-mir-3088, mmu-mir-3091, mmu-mir-3092, mmu-mir-3094, mmu-mir-3095, mmu-mir-3097, mmu-mir-3098, mmu-mir-30a, mmu-mir-30c-1,
mmu-mir-30c-2, mmu-mir-30d, mmu-mir-30e, mmu-mir-31, mmu-mir-3101, mmu-mir-3102, mmu-mir-3103, mmu-mir-3104, mmu-mir-3105, mmu-mir-3108, mmu-mir-3109, mmu-mir-3112, mmu-mir-3113, mmu-mir-32, mmu-mir-320, mmu-mir-322, mmu-mir-324, mmu-mir-326, mmu-mir-33, mmu-mir-330, mmu-mir-331, mmu-mir-335, mmu-mir-338, mmu-mir-339, mmu-mir-340,
mmu-mir-343, mmu-mir-345, mmu-mir-3473a, mmu-mir-3473d, mmu-mir-3473e, mmu-mir-3473f, mmu-mir-3473g, mmu-mir-3474, mmu-mir-350, mmu-mir-351, mmu-mir-3535, mmu-mir-3569, mmu-mir-3572, mmu-mir-361, mmu-mir-3618, mmu-mir-362, mmu-mir-3620, mmu-mir-365-1, mmu-mir-374b, mmu-mir-375, mmu-mir-378a, mmu-mir-3960, mmu-mir-3967, mmu-mir-3971, mmu-mir-421,
mmu-mir-423, mmu-mir-425, mmu-mir-429, mmu-mir-449a, mmu-mir-449b, mmu-mir-449c, mmu-mir-450a-1, mmu-mir-450a-2, mmu-mir-450b, mmu-mir-455, mmu-mir-466a, mmu-mir-466b-1, mmu-mir-466b-2, mmu-mir-466b-3, mmu-mir-466b-4, mmu-mir-466b-5, mmu-mir-466b-6, mmu-mir-466b-7, mmu-mir-466b-8, mmu-mir-466c-1, mmu-mir-466c-2, mmu-mir-466c-3, mmu-mir-466d, mmu-mir-466e, mmu-mir-466f-1,
mmu-mir-466f-2, mmu-mir-466f-3, mmu-mir-466g, mmu-mir-466h, mmu-mir-466l, mmu-mir-466m, mmu-mir-466n, mmu-mir-466o, mmu-mir-466p, mmu-mir-466q, mmu-mir-467a-1, mmu-mir-467a-10, mmu-mir-467a-2, mmu-mir-467a-3, mmu-mir-467a-4, mmu-mir-467a-5, mmu-mir-467a-6, mmu-mir-467a-7, mmu-mir-467a-8, mmu-mir-467a-9, mmu-mir-467b, mmu-mir-467c, mmu-mir-467d, mmu-mir-467e, mmu-mir-486b,
mmu-mir-491, mmu-mir-500, mmu-mir-501, mmu-mir-503, mmu-mir-5046, mmu-mir-505, mmu-mir-5098, mmu-mir-5100, mmu-mir-5101, mmu-mir-5104, mmu-mir-5106, mmu-mir-511, mmu-mir-5113, mmu-mir-5114, mmu-mir-5116, mmu-mir-5121, mmu-mir-5122, mmu-mir-5123, mmu-mir-5124a, mmu-mir-5125, mmu-mir-5128, mmu-mir-5130, mmu-mir-5131, mmu-mir-5132, mmu-mir-5133,
mmu-mir-5134, mmu-mir-532, mmu-mir-542, mmu-mir-546, mmu-mir-5615-2, mmu-mir-5616, mmu-mir-5617, mmu-mir-5618, mmu-mir-5619, mmu-mir-5621, mmu-mir-5622, mmu-mir-5623, mmu-mir-5624, mmu-mir-5625, mmu-mir-568, mmu-mir-5709, mmu-mir-5710, mmu-mir-574, mmu-mir-6241, mmu-mir-6335, mmu-mir-6345, mmu-mir-6359, mmu-mir-6368, mmu-mir-6371, mmu-mir-6374,
mmu-mir-6391, mmu-mir-6392, mmu-mir-6398, mmu-mir-6399, mmu-mir-6400, mmu-mir-6402, mmu-mir-6403, mmu-mir-6405, mmu-mir-6407, mmu-mir-6418, mmu-mir-6516, mmu-mir-652, mmu-mir-6538, mmu-mir-6539, mmu-mir-6541, mmu-mir-664, mmu-mir-669a-1, mmu-mir-669a-10, mmu-mir-669a-11, mmu-mir-669a-12, mmu-mir-669a-2, mmu-mir-669a-3, mmu-mir-669a-4, mmu-mir-669a-5, mmu-mir-669a-6,
mmu-mir-669a-7, mmu-mir-669a-8, mmu-mir-669a-9, mmu-mir-669b, mmu-mir-669c, mmu-mir-669d, mmu-mir-669d-2, mmu-mir-669e, mmu-mir-669f, mmu-mir-669g, mmu-mir-669h, mmu-mir-669i, mmu-mir-669j, mmu-mir-669k, mmu-mir-669l, mmu-mir-669m-1, mmu-mir-669m-2, mmu-mir-669o, mmu-mir-669p-1, mmu-mir-669p-2, mmu-mir-671, mmu-mir-672, mmu-mir-6769b, mmu-mir-677, mmu-mir-678,
mmu-mir-681, mmu-mir-686, mmu-mir-687, mmu-mir-688, mmu-mir-6896, mmu-mir-6897, mmu-mir-6898, mmu-mir-6899, mmu-mir-6900, mmu-mir-6901, mmu-mir-6902, mmu-mir-6903, mmu-mir-6904, mmu-mir-6905, mmu-mir-6907, mmu-mir-6908, mmu-mir-6909, mmu-mir-691, mmu-mir-6910, mmu-mir-6911, mmu-mir-6912, mmu-mir-6913, mmu-mir-6914, mmu-mir-6915, mmu-mir-6916,
mmu-mir-6917, mmu-mir-6918, mmu-mir-6919, mmu-mir-692-1, mmu-mir-6920, mmu-mir-6921, mmu-mir-6922, mmu-mir-6925, mmu-mir-6926, mmu-mir-6927, mmu-mir-6928, mmu-mir-6929, mmu-mir-693, mmu-mir-6930, mmu-mir-6931, mmu-mir-6932, mmu-mir-6933, mmu-mir-6934, mmu-mir-6935, mmu-mir-6936, mmu-mir-6937, mmu-mir-6938, mmu-mir-6939, mmu-mir-6940, mmu-mir-6941,
mmu-mir-6942, mmu-mir-6943, mmu-mir-6944, mmu-mir-6945, mmu-mir-6946, mmu-mir-6947, mmu-mir-6948, mmu-mir-6950, mmu-mir-6951, mmu-mir-6952, mmu-mir-6953, mmu-mir-6954, mmu-mir-6955, mmu-mir-6956, mmu-mir-6958, mmu-mir-6959, mmu-mir-6960, mmu-mir-6962, mmu-mir-6963, mmu-mir-6964, mmu-mir-6965, mmu-mir-6966, mmu-mir-6967-1, mmu-mir-6967-2, mmu-mir-6968,
mmu-mir-697, mmu-mir-6970, mmu-mir-6971, mmu-mir-6972, mmu-mir-6973b, mmu-mir-6975, mmu-mir-6976, mmu-mir-6977, mmu-mir-6978, mmu-mir-6979, mmu-mir-698, mmu-mir-6980, mmu-mir-6984, mmu-mir-6985, mmu-mir-6986, mmu-mir-6987, mmu-mir-6988, mmu-mir-6989, mmu-mir-6990, mmu-mir-6991, mmu-mir-6992, mmu-mir-6993, mmu-mir-6994, mmu-mir-6996, mmu-mir-6997,
mmu-mir-6998, mmu-mir-6999, mmu-mir-700, mmu-mir-7000, mmu-mir-7001, mmu-mir-7002, mmu-mir-7003, mmu-mir-7005, mmu-mir-7006, mmu-mir-7008, mmu-mir-7009, mmu-mir-701, mmu-mir-7013, mmu-mir-7015, mmu-mir-7016, mmu-mir-7017, mmu-mir-7018, mmu-mir-7019, mmu-mir-702, mmu-mir-7020, mmu-mir-7021, mmu-mir-7022, mmu-mir-7023, mmu-mir-7024, mmu-mir-7026,
mmu-mir-7027, mmu-mir-7028, mmu-mir-7029, mmu-mir-7030, mmu-mir-7031, mmu-mir-7032, mmu-mir-7033, mmu-mir-7034, mmu-mir-7035, mmu-mir-7036a, mmu-mir-7036b, mmu-mir-7037, mmu-mir-7038, mmu-mir-7039, mmu-mir-704, mmu-mir-7040, mmu-mir-7041, mmu-mir-7042, mmu-mir-7045, mmu-mir-7046, mmu-mir-7048, mmu-mir-7049, mmu-mir-705, mmu-mir-7050, mmu-mir-7051,
mmu-mir-7052, mmu-mir-7053, mmu-mir-7054, mmu-mir-7055, mmu-mir-7056, mmu-mir-7057, mmu-mir-7059, mmu-mir-706, mmu-mir-7060, mmu-mir-7061, mmu-mir-7063, mmu-mir-7064, mmu-mir-7065, mmu-mir-7067, mmu-mir-7068, mmu-mir-7069, mmu-mir-707, mmu-mir-7070, mmu-mir-7071, mmu-mir-7073, mmu-mir-7074, mmu-mir-7075, mmu-mir-7077, mmu-mir-7078, mmu-mir-7079,
mmu-mir-7080, mmu-mir-7081, mmu-mir-7082, mmu-mir-7083, mmu-mir-7084, mmu-mir-7085, mmu-mir-7087, mmu-mir-7089, mmu-mir-709, mmu-mir-7090, mmu-mir-7091, mmu-mir-7092, mmu-mir-7093, mmu-mir-7115, mmu-mir-7116, mmu-mir-7117, mmu-mir-7118, mmu-mir-7119, mmu-mir-719, mmu-mir-721, mmu-mir-7212, mmu-mir-7213, mmu-mir-7219, mmu-mir-7224, mmu-mir-7225,
mmu-mir-7226, mmu-mir-7227, mmu-mir-7231, mmu-mir-7235, mmu-mir-7236, mmu-mir-7237, mmu-mir-7238, mmu-mir-7243, mmu-mir-744, mmu-mir-7578, mmu-mir-760, mmu-mir-761, mmu-mir-763, mmu-mir-7646, mmu-mir-7647, mmu-mir-7648, mmu-mir-7650, mmu-mir-7651, mmu-mir-7652, mmu-mir-7654, mmu-mir-7655, mmu-mir-7657, mmu-mir-7658, mmu-mir-7659, mmu-mir-7660,
mmu-mir-7661, mmu-mir-7662, mmu-mir-7663, mmu-mir-7664, mmu-mir-7665, mmu-mir-7666, mmu-mir-7667, mmu-mir-7668, mmu-mir-7669, mmu-mir-7670, mmu-mir-7672, mmu-mir-7673, mmu-mir-7674, mmu-mir-7675, mmu-mir-7676-1, mmu-mir-7676-2, mmu-mir-7677, mmu-mir-7678, mmu-mir-7679, mmu-mir-7682, mmu-mir-7687, mmu-mir-7a-1, mmu-mir-8090, mmu-mir-8092, mmu-mir-8093,
mmu-mir-8094, mmu-mir-8097, mmu-mir-8098, mmu-mir-8100, mmu-mir-8101, mmu-mir-8102, mmu-mir-8103, mmu-mir-8104, mmu-mir-8106, mmu-mir-8107, mmu-mir-8108, mmu-mir-8112, mmu-mir-8114, mmu-mir-8115, mmu-mir-8116, mmu-mir-8118, mmu-mir-872, mmu-mir-874, mmu-mir-877, mmu-mir-879, mmu-mir-92b, mmu-mir-93, mmu-mir-96, mmu-mir-9769, mmu-mir-98,
mmu-mir-99a, mmu-mir-99b
